# PMC5755497 F7a

Organism: Homo sapiens
Source: Enrichr library PFOCR Pathways 2023
Set type: genes read from a pathway figure of a published paper
Resource: https://pfocr.wikipathways.org/

Genes (12):
UTF1 SALL4 SMAD6 SMAD4 ZIC3 PDK1 NODAL FGF4 DVL1 APC SOX2 NANOG

Study: PMC5755497
